Organism: Xenopus laevis
Source: Gene Ontology annotations
Aspect: molecular function
Evidence codes: IEA electronic annotation

Genes annotated directly (2):
- nans.L: enables, IEA
- nans.S: enables, IEA

GO term: N-acylneuraminate-9-phosphate synthase activity
Catalysis of the reaction: H2O + phosphoenolpyruvate + N-acyl-D-mannosamine 6-phosphate = phosphate + N-acylneuraminate 9-phosphate.
Identifier: GO:0047444
Synonyms: N-acetylneuraminic acid phosphate synthase activity
Parent terms: is a transferase activity, transferring alkyl or aryl (other than methyl) groups
